# EGLN2 (egl-9 family hypoxia inducible factor 2) (part 1 of 3)

Organism: Homo sapiens
Source: TFLink, small- and large-scale evidence

Targets (10273):
RFC3 TBCC RWDD1 H4C1 PDIK1L NDC80 TFB2M IL12A MAFG MRPS14 XPO1 MOB3A NT5C2 FLCN EME1 CHURC1 ASB16 KIRREL3 CCNF MEF2B EP400P1 ZNF189 DLL3 PYURF IDH2
TRABD NFKB2 S100A2 ATIC MRPS17 P2RY2 PRKD3 PLIN5 ACADVL FOXC1 DCTD ROR1 ZCCHC9 CYSRT1 CLEC19A RAB5IF ZDHHC6 IFT80 CLIP1 IGFBP3 ZFP69B TP53RK INO80D AFDN NCEH1
CLPP LYST CTDSPL2 LCA5L NMUR1 MED27 FAM47E HECTD3 FDPS FXR2 SLC12A5 KIAA1958 POLB EEF1E1-BLOC1S5 HOXD1 RYK GK5 CRELD1 SLC16A7 GLS ACYP2 ANLN FAM3A RASGRF1 CAMK2G
LRRC14B IL10RA FPR1 TSPAN4 GPCPD1 LRRC14 VSTM2L CAND2 EIF5 ZFP91 TOB2 AVPI1 EPHB4 NUDT5 REM2 ESPNL RPF2 SIRAL1 PRR12 ELAPOR1 ANKRD1 ELAVL1 AR SC5D SLC37A2
PIF1 MAX SLC9A6 SEC63 CHCHD1 MPRIP SLC35E4 UTP20 HERC4 BROX SQLE EIF4G1 TIPE2 GALNT11 PLEKHG4B CEP78 CUL9 RRM1 FGF18 CXXC1 EMSY CADM2 LRRC58 UNC13D CCL25
PLAGL1 SLC9A8 MKI67 GATAD2B CKAP2 FOXD1 TUT1 HVCN1 LRRC24 SRRM5 ARRDC4 LYPD6B F2 NCBP2 ZNF821 AP3B1 KCNN1 DENND2B SENP5 TRAPPC6B WFDC3 KLHL38 CSMD1 GPN3 BPGM
MAST4 DOCK1 GFPT1 FOXL1 KANK2 STK10 NCDN FBXL9P OR4X2 MBOAT1 NFIL3 DPY30 TBC1D23 DNAAF3 CAV1 ECE1 GIPC1 TM9SF1 NEDD4L TFAP2A RMND5B CHKB-CPT1B SPAG8 NUDT1 MUC15
PCNX3 CCDC32 KDM4A TSC2 STOML2 NCKAP1L KLHL23 HSF2 IKBKE IGSF8 SYNJ1 KIAA0319 COTL1 EIF3M HNRNPC ACOX3 BLVRA ATP2C1 ALDH18A1 UBE4A TREM1 GRM2 OAS3 CFDP1 LRP2
RNMT CTXN2 NANOS1 CACNB4 KDM6A RCOR1 ELOF1 NPTN SLC11A2 TMEM234 TMCO1 ARPC1A TTC21B PUS7 CKS2 STAM CAB39L TJP2 ZNF470 ZNF737 MTUS1 THRSP KRTCAP2 SFXN2 ABRACL
DDIT3 ADAM15 GATAD1 KDM5C EMC7 TUBA1C TMEM106B FOXP1 HEMK1 EFNA5 MED15 OXSR1 WIPI2 YIPF5 RPL19 MANBA FAAH SEMA6C DORIP1 TMEM229B GPHN CD274 BIRC2 GNMT SLC22A15
SPRY2 ZNF302 DCBLD2 GOSR2 TBKBP1 ANKRD54 NUS1 BTC ZNF558 OXA1L HCFC1R1 NEDD8-MDP1 NXNL2 DNMBP DIRAS1 WDR75 CRACR2B RBM43 GPAT3 TEX53 FEM1A THAP8 TSSC4 THBS4 CMTM4
DZANK1 PRDM2 PDZD7 EIF2B3 PCNX4 TOMM20 WDFY2 PRSS8 HSPA8 CEP43 SPMIP4 DIAPH1 HNRNPK RRS1 COX7B PPP4R3A TMEM116 MAFA COPG1 SLC39A14 MAU2 GRIP1 IGSF9 ABCB8 DNMT3A
PWWP2A PRELID1 MGAT2 CHMP1B HFE RBM8A SPATA6 ENOX1 BIRC5 CEMIP DCTN6 DNAJC13 OGFR NOXA1 SMO PRPF39 CFAP97 MRPL21 BUB1 SYCP2 CDK20 GRHPR TSPYL4 BAZ2A PLSCR3
AIMP2 FYRD1 ZNF493 PPA2 AKAP9 RHOV MARCHF3 PITPNM1 METTL23 ABCG4 DACH1 CMTM8 DEFB121 NR4A2 NMT2 STX10 NHERF1 SLC38A6 PIKFYVE DOCK6 ANG CFAP54 IQGAP1 PHKB DHX33
ZNF865 THBD ADAMTS6 UQCRH UCK2 MAP3K7 KAT2A GADD45GIP1 GRM8 ANKRD13C CARS2 LRPPRC LEF1 SFSWAP ZFPM2 PPP1R13B KIF13B KLHL42 ICE2 JTB IL17RB FNDC4 INSIG2 FDX2 BAHCC1
MITF TRIM59 ZNF319 TXLNG MIIP ZGRF1 BAIAP2L1 ERMAP SLC45A3 GIN1 KLHL5 HECTD1 SLC35E3 STT3B ACAT1 GLUD1 PLEKHD1 HSD17B12 SLC17A7 STXBP5L FAM43A EIF4G2 RNF144A MYCN ZNF441
MPDU1 ITGA5 PTTG1 SECISBP2L POLR2E MARCHF6 FBXO48 NDUFS5 BMP8A PIH1D2 C2orf76 LRRC71 SASS6 RPAIN OSBPL8 GPC1 GVQW3 IER3IP1 TRAK1 ICAM1 C1orf52 ZNF561 EXOC3 NDUFB9 PCNX1
DAD1 ZNF837 RCL1 DGAT1 GADD45B ZNF844 TLR1 TMEM38B NR2F6 PCTP YY1AP1 MECR GLRA3 OR8B3 CLCN3 ZNF524 MIR1915HG CNOT6L NAPA DEPDC7 NSMCE2 NIPAL3 WNT7B GIPC2 ZNF648
CEP250 ZNF219 LRWD1 STAT2 KCTD14 IRF2BP2 HSP90B1 GNG7 ZEB1 TOR1AIP1 ZNF34 NOL7 EIF5A2 HOXC4 RBFA TBC1D5 TTC19 KIAA1191 ATN1 DDOST NANP TASP1 ZNF425 CENPB USP18
AP1AR IMPDH1 C8G ALG10 AMN1 TPX2 BAD SMNDC1 FAM110A RFX2 FANCA SNTA1 TPM1 MMS22L ZNF500 DNAAF5 TAF2 TINF2 PDZK1IP1 SIRT2 COX8A MIF4GD NIFK ACOX1 CETN2
BARX2 VIPR1 FSTL4 ANKRD22 MRTFB FAM234A CRIP3 ETFRF1 ZMYM5 SLC66A1LP NOP53 RIOK2 MACO1 RRP1 MGAT4B NSUN7 ZNF419 TFB1M NEIL3 FREM2 ERBB2 ZNF579 G6PD BMP8B NKX2-2
TXNL4A RALGPS2 FBXW8 AGPAT4 SIX5 H2AJ PRPF4 CDHR3 GCN1 SLC33A2 CEP104 PLBD2 LPCAT4 BORCS7 SPR PAF1 ENDOV SIN3B HMCN2 SYVN1 USP6NL FAM13A TBCE MMACHC NUP37
SLC66A3 ZNF852 ABCA2 PRIMPOL MISO1 MAZ GRK3 TBC1D32 MBTPS2 SSR2 BRF2 SLC25A5 NSUN5 COG1 PDGFD PDCD7 UPK3A ADK SLC18B1 MGA C16orf95 COQ9 LAMC1 UPP2 FBXL4
C6orf62 C11orf68 ACTN4 ZNF488 BRK1 AIP DYNC2H1 TDG DIXDC1 ZBTB48 C15orf40 IFIT2 C4orf46 TXNRD1 SURF1 LIMA1 OFD1 FAM53A DNAJC11 CDK9 KIRREL1 PSMD13 TWNK TMEM267 GABARAP
SMAD5 CA14 ERI3 FNIP2 LYRM2 FBXO24 FAM234B GLI4 ATAD1 ATXN2 GANAB MTMR12 PCDHGA5 CEP19 NBEAL2 ZNF165 COX15 RBM12 YAP1 SNX10 CALR3 FAM89B RARS1 SOHLH2 LRRC40
SLC45A4 ZBTB32 PCDHA1 TBC1D4 B9D2 BTF3L4 KATNIP MCRIP2 COQ8B RPL23 PPP1R9B SGSM1 PROM2 ZNF264 MYL12B ARL3 ZNF133 HOGA1 FAM227B RTF2 RNF43 SOS1 VANGL1 ARGLU1 SPAST
SPDYC THEM4 INHBB PCDHB12 WDR45 CSPP1 SNAPIN HIPK2 CNKSR1 AP3D1 KNSTRN TMSB4X CGREF1 BCAR1 KLHL26 EML6 NASP PHYHD1 OXTR RAB4B GLI1 UBR2 SUGP1 PAAT TSPAN17
CAMK1 GPATCH3 PLXNA3 SH2D4A PKD2 INF2 POLA1 PROS1 MYO1E CMC4 LENEP MOCS2 CIAO2B PSME3IP1 LAMTOR1 CCL24 PTK2B CXXC4 B4GALNT3 CACNG7 KATNAL2 PPP6R3 SLC4A11 C2CD2L PGBD4
RGS9 UNC45A TRIM47 UMAD1 CHKA BORA PHTF2 ETS1 PRMT2 MPHOSPH10 PCSK7 HES1 LSM7 CCDC85C PPIC PHF5A CTIF ZNF557 COLGALT1 GMCL1 GAK TBC1D12 YAE1 ZDHHC16 NDST1
PIK3R5 DPY19L3 PARP3 PSD2 ALKBH5 PIK3IP1 RIBC2 PRMT8 KATNAL1 KNDC1 PRAF2 TRGV9 ZNF213 CFAP210 ARHGAP19 FHIP1A BORCS5 E2F5 PACS1 PPCS RPS20 RARA RPL37 TUBD1 EMP3
KLHDC4 SARNP THUMPD3 POLDIP2 GPSM1 FBXO32 BANF1 MROH8 RIMOC1 GRPEL1 GPR27 ZNF783 CEP192 HNRNPU TOP6BL IKZF4 POLD3 CFAP141 DCLRE1A FOSL1 SLC20A2 PTPN6 PRMT3 ZNF554 TRIO
FIG4 CFAP36 LRPAP1 FAM81A DYNLRB2 HTD2 SOD1 CNNM4 PPM1D BBS4 RAD51C CCDC69 CARD10 SLC4A7 ETV6 FOXA1 S100A11 PCDHA13 FKTN H2BC4 WDR44 RESF1 PNPLA7 TNFRSF1B MED30
ZMYM2 IMPA2 POLG2 CLLU1-AS1 FKBP8 CABCOCO1 GPR158 FAF1 DNAJC25 MAPK8IP1 SLITRK5 MCOLN3 CDKN1A HYI DPF2 SUCLG2 RARS2 DNAAF10 C11orf71 CHD5 DEMA1 FAM168A FHIT ATG4C RETREG1
IL17RA LIG4 RAB11B ARL14 WDR35 TBC1D22A ERMP1 CNTROB CELF3 ZYG11A SYMPK ABHD4 VPS13B PKIG SERPINI1 GTF3C2 WDR31 RNF145 EEF2 RNF151 C8orf74 SF3B3 NDUFB3 PDLIM5 PPIL2
KIFC2 IFT172 PRR19 PALMD PAXIP1 URGCP-MRPS24 MKRN3 ATAD2B THNSL1 PNMA1 NT5DC3 RNF130 RNF141 NR2F2 SCCPDH PCLAF CALR BICD2 TMSB10 C1QTNF6 HDAC5 RAC3 ADAM28 MVD SLC24A1
TCEANC TUT7 SNX6 PIGQ FOLR1 FAM3D PISD GLIPR2 WHRN YBX1 SMYD5 ZSCAN21 NAA15 RANGRF TMEM232 ZFYVE1 C5orf47 UBE3B NIPA2 STUM FARP2 CCP110 CAD GPATCH2L PARP6
PCYOX1L TBC1D13 SLC16A5 TRAPPC1 BEND3 DKC1 LRRC47 GGH PREP WRAP73 BSG DENND10 KPNB1 CAMTA2 IGF1R AFG1L ASL PUS3 DYSF STK26 SNAP29 PIGK MAN2C1 TMEM275 EID2B
ADCYAP1 MYH9 IGF1 UBE3C QTRT1 ZNF682 ARPC2 ALG12 MBOAT2 EFEMP2 TNFRSF10B PGS1 RPF1 SENP7 GNPTG GPBP1L1 TSPAN31 MAGI1 PIBF1 IL27RA DNLZ PRPSAP1 ADRM1 LMBRD1 DOP1B
TPPP MGAT5 ZC3H15 POGLUT1 ZSCAN10 MMP13 ARHGEF18 SMCO4 BZW2 NDUFAF6 ETAA1 MTARC2 REXO4 ZNF33B ATP5MF-PTCD1 DCTN2 TNNC2 NUCB2 SNX11 ANK3 MRPL44 BRPF3 NUP98 NDUFA11 FBLL1
ERH SUCLA2 KCTD20 KCNB2 HOMEZ PRR29 MCOLN2 CCNJ PRKAR2A NPIPB2 SH3KBP1 ZNF491 PDIA6 MAST3 KIF14 TMEM208 ANKRD23 LCMT2 IFT22 MPZL3 DCPS TAOK3 SLC68A1 TRIM38 CUL3
NDUFS6 BTBD10 BCL2L13 IL17C DBNL RNF25 HEATR1 ARID2 PLLP SEC22A SMC1B CDK5 CHMP2A ARPC4-TTLL3 GRAMD2A AGO3 CNTRL LHX4 KATNBL1 MRI1 SLC35D2 TRAPPC10 EFCAB6 METTL26 LXN
CWC22 RECQL5 TRABD2B BRCC3 CFL2 TCAF1 SERINC1 ZNF497 BRCA1 MED31 UBE2A SELENOK PHLDB2 ATP6V0D1 LEPR COPS2 SPIN2B GOT1 ZNF501 PRSS22 OXSM CST6 ANAPC16 ZFAND6 TPP2
CENPE SHC2 ZBTB3 PTBP2 PSMA3 AAR2 SP2 ARK2C HADHA CBLC C11orf65 SHLD1 WDR87 CCN5 CHAF1B ELMOD2 PRKCZ CDC5L RANBP9 CYB5R3 ZNF256 RFC1 ATP2C2 PLA2G7 SPTBN1
ANKS1B GGCX TMEM222 DUSP10 TMCC1 TCF12 KRT15 RANBP10 ZMAT4 RPP38 CRYGB PLD6 HAUS2 ZBTB34 ZNF625-ZNF20 DCTN4 RAB3GAP2 JAM2 SF3A2 WDR59 ZNF746 SCN5A AAAS MARCHF9 EXT2
ZNF700 GLT8D2 CNTD1 SIPA1L3 LRRC42 ASB4 SSNA1 SMYD3 MYDGF BICRAL ZC3H7B CHRM1 OGDHL POLD1 NGRN SYNGR2 KRI1 LRRCC1 FLII ASB13 PLPBP DTNBP1 PLK3 FAS NUDT16L1
STYK1 UQCR10 COQ6 CNTNAP5 MRPS25 CHD8 BLTP2 CDC73 POU2F1 ZNF17 MTG1 EEF1AKMT4-ECE2 LSM4 MAML2 CSTB OXNAD1 FN3K MASTL USP24 FH PRICKLE3 NADSYN1 TEX9 SERHL2 DENND4B
CNTN5 HSPB1 PIDD1 SCAF11 ZNF467 MC1R ARRDC2 DUSP1 DISP2 TOMM34 TXNIP CATSPERE FANCD2 FADS2 GABPB2 DCAF4 HRCT1 PDS5A SCAMP2 CSPG4 NHERF2 MALSU1 RASSF4 NES MRTO4
PPP2R2A FZD2 CAGE1 MELTF TRMT6 MIPEP COXFA4L2 MLLT1 MYO1F MTERF1 KLF6 CHD9 CNPY2 RUBCN KDM1A FBXO21 JMY GEMIN6 CRYL1 CCNJL SLC25A42 TMEM47 KPRP PDE7B ASCC3
TBC1D10A NDUFB1 HNF4G RAB25 ELF1 PPAT CYB5R4 ENPP4 CPNE1 FAM194C GIPR TSEN2 RBM4 APC2 SPATA33 CUL2 C1orf210 PIK3CB GATD1 MTURN SURF6 CENPM EIF6 ATP13A4 MAP2K6
CASP3 SLC25A38 KCNJ2 EDC4 DCUN1D2 TIFA SRP9 PGK1 NEK4 CCSAP RFESD C1orf116 CCDC90B TRMT1 KRT222 SREK1IP1 PIERCE2 NHLRC2 NAA25 USP46 ABCA3 TMEM131 FOXO3 MCMDC2 ZNF527
CXCR2 PSMA7 IFT46 SLC49A4 GDAP2 CLCF1 CHST7 CASP8 TMEM106C ASB1 ZFP30 ZNF667 CHRAC1 PLS3 TIMP1 NOG KIF26A BLOC1S5-TXNDC5 NGFR PAPOLG BHLHE41 TMEM238 SRP72 KHDC4 ZNF284
MIB2 ZFTRAF1 MGAT5B ARHGAP18 METTL25B NCAM1 INO80C BTBD2 ASB5 KIF2C IMPACT CNTFR MTFR1 ZNF511-PRAP1 ZNF214 INTS5 ACADM DEPDC5 CERS4 TMCO6 INTS2 OLFM1 RBIS TTC13 SNRNP48
KIF16B CLDN23 FAABTP CCNP CLN6 PRMT6 CPEB4 CCDC15 MBD1 FBXO46 GSR C17orf100 E4F1 RIMKLA ZNF75A RSRC2 BBS7 AGBL3 ANKRD13B MAP4K3 NUMB NRAS SURF4 LRP12 EEF1G
UBR3 TIPIN FNIP1 FKBP7 ZNF571 LNPEP NUP107 ATP6V1C2 PARD6B SYNE2 THYN1 CLSTN1 HSD11B1L DHTKD1 ZNF226 CCNK PPM1K SMPX ASB6 EIF2S1 EHD4 DFFA HLTF RADIL VNN2
MATCAP2 PPM1F LSM14B COBL MCRIP1 KLHDC9 NDOR1 DSE OSBPL1A ZBED3 RIPOR2 SESTD1 DHFR2 APTX MAGEF1 CSTPP1 PARL RAB27A CPNE3 TTC39B MRPS6 C7orf25 NOC4L EMC4 CHAC2
PDIA3 RALGAPB SUFU SLC35D4 VDAC3 AK1 SKA3 ZDHHC23 B9D1 HMG20A TTI1 EPC2 SMIM12 GART MACIR TNRC6A SCD BLMH FBXL14 CDK1 GRINA TBC1D15 CTTNBP2NL ARRDC1 PDE4A
FCRL6 SIAH2 PIH1D1 PPAN COQ10B RHOT2 SNRPC IFT74 NCKAP5L SSU72 SRSF9 NDUFC2-KCTD14 FGFR2 TRAM1 H2AZ2 TEAD3 NKAIN4 KRABD2 SACK1B FAM50B ZBTB39 ABHD14A-ACY1 UNC119B ZSWIM8 EPS15L1
GCH1 TRAF2 DRAM2 CXCL12 LAMA3 SLC22A5 PHIP TCFL5 GMIP SNRNP200 COA1 COPRS NDUFA8 KRTAP12-2 ATAD3A LEPROT RPP14 GNPAT ILRUN MZT2B NIN ULBP1 LAMA5 AGBL2 PTAFR
LRRC25 REPS1 TDP2 ELP1 PINLYP ZCCHC8 HAO2 MRPL9 TK1 BCL7C COLEC10 ERCC1 IVD CYCS POLK ALAS1 ZBED8 POLR1A COG6 HSD17B10 LATS2 EZR TMEM107 PON2 TMEM254
RAB24 PLA2G2F ATP5PD SMARCD2 STAT3 KRT18 GPR180 RPP25L TPRKB SLC3A2 HIGD2A ISG20L2 ANKZF1 VPS11 CBR4 VWCE HSPA6 ANKRD18B MAPK14 CENPF SEPTIN7 SWI5 ENTPD5 NSMAF CEP112
PTBP1 TMEM131L CARD6 NIPSNAP3A UIMC1 VAMP1 TCERG1 FRAT1 CBX6 YJU2B SPSB3 NME1 BET1L ATP6V0E1 UBAC1 C21orf91 RNF41 KCTD21 PSAT1 ACTL6A GLYATL2 SREBF2 MMADHC SNX33 NCOA3
NUBP2 GNA14 ARFGAP1 IFIT5 CD164L2 NEK2 PAFAH1B2 ADORA2A LITAFD HMMR PHOSPHO1 TGFB1 OTUD3 NCOA1 SPPL2A BPTF FBXW4 MTMR14 B3GALNT1 RRP12 HAUS6 DGKQ ICA1 ITPRIPL2 PCP4
STMN3 NCAPH2 CRIP2 SFTPA2 APPBP2 H2AC20 PRRC2C BUD13 RPS19BP1 KLHL32 YKT6 WDR12 ING4 POLD4 UROD PHF13 NRBF2 MMP10 UTP18 TSSK3 AUTS2 ZNF672 ZNF433 SLC1A1 SUDS3
GNG11 NUDT6 RSL24D1 DEGS2 LRRC52 MAP3K12 ANTKMT AFF1 DNAJC16 NUMBL HES6 YTHDF1 SPECC1 BNIP2 WFDC12 TAB1 CDADC1 LMTK3 ZNF175 DCPH1 WAS PHAF1 PERP CD8A SCTR
PUDP PLCXD2 FZR1 ANKRD26 EIF2A ZNF839 CUEDC1 EXTL2 CPEB2 AKR1A1 ZNF117 C22orf46P CXCL16 ZC3H14 SLC30A4 BRD1 AP2S1 AP5Z1 RTN4RL2 FSTL5 SPATA31F3 ZNF592 NUDT2 ZFR PUS1
AGO2 ADRA2B CCDC175 EVC ZIC3 CERS2 STRN4 RIC8A DNAJC3 KLRF2 ZMYM6 CRB2 EIF1AX FOXRED1 AURKA HNRNPR TTLL13 EMC10 E2F3 PTPN12 ATG4D NDST3 ARL1 RUVBL2 EP300
POGLUT3 TTI2 CLINT1 MRPL50 RAF1 AP3S1 CRIP1 ZNF789 PSMB5 NBDY SDR42E1 MAP1A OR8B2 TRAPPC13 ARHGAP44 PPP2R1A DAZAP2 DDX54 LIX1L CCDC61 MCM4 SLC25A11 FBXO38 CRYBG1 PCBP2
HDAC6 CHTF8 BCKDHB PPM1B TRADD PMVK PLEKHN1 PIGP RNF114 JMJD8 YRDC FAM184B NUDT9 ANKRD37 SYP DOK7 TRUB1 CDC25C ZNF407 PRR16 BBLN SAP30 MTFP1 ASPH ZNF613
BKGD TXNRD3 MCM7 SEMA3C GNG5 DGKA PPIL4 CFAP276 HEG1 NAA50 PIP4K2A CCDC142 PAGR1 CIAPIN1 COG8 C1orf232 ARL8A KCNK13 FRMD5 PCGF6 ARMH3 H2BC3 ZP1 ZNF235 MAPK11
GPBAR1 ESYT3 KRT4 PHKA2 TSPAN15 CLN3 EMC1 NADK2 ITGB3BP BMPR2 FLVCR2 P4HTM NCOA5 XRCC4 ZNF517 RCAN1 ZCCHC2 TASOR2 DBF4 LYAR ANXA5 ZNF326 WNK1 PPEF1 AGA
VEZF1 FLT1 PEX16 FOXM1 OSBPL7 TMEM80 MMRN2 CCDC33 CCDC150 DTD2 ZNF813 PEX7 GNL3L PANX1 ZNF331 SF3B1 LAT2 STX19 PDAP1 DRC4 C19orf48P PTER EEPD1 SENP3 PABPC4
MTX1 GPR137C SDR9C7 VPS13C EI24 CNOT1 BCAS4 VAT1L SLC16A6 USP12 FN3KRP POFUT2 FBRS MAPK8IP2 YEATS4 PATJ GAS1 CCSER2 EFCAB11 KLF10 MMD SAXO6 NECTIN1 BORCS6 DOCK7
CAP1 ZDHHC12 CFAP91 EHD2 USP10 PMPCB CYFIP2 GYS1 SORT1 PEG10 LOC112694756 RILPL2 TRGV1 ASB9 ELOVL7 BMP6 LAS1L CREB3L4 FAR2 ZDHHC18 LIPT2 BICDL1 NUDT7 CCNT2 NF2
ASH2L MAP1LC3B CEP350 NSD2 PAK6 NEDD8 NEMP2 UBXN2B DRC3 COMT HMGXB4 MRPL27 PHF3 ORC6 TPST1 CHSY1 NSDHL COMMD6 DDX60 TOMM20L ZNF653 NMT1 TUBB2A S100A6 FURIN
NUP210 RELT TAF1D PPFIA3 INO80E MORC3 HOXC10 MAP2 PPP1R35 SDHA RNF187 ARAP1 SMURF2 SFR1 GNB1L PON3 LZTR1 NOTCH2NLA UNC5CL ROBO1 VPS35 SCAMP4 DGKE ARFRP1 MOB2
CSNK1D CABLES2 NPAT TMCC2 GFY CFAP206 FAM131C ZNF426 LRRFIP2 ZNF283 SLC24A3 FZD7 ITGAV IFT20 SDHB PDSS1 BLOC1S3 KIF21A PSMA5 ZP3 HSPE1 TEAD2 NT5DC1 GAB2 ATP13A2
TREML4 MB21D2 ZNF543 CDK16 EGFL7 CFAP96 ATF7IP LIN54 FCHO1 NACC1 TP53INP1 KPNA1 TIPRL BCL6 CHMP3 FAM204A ZNF766 SERPINE2 NINJ1 CCNI2 NTN4 TNFAIP3 SNX2 DDI2 SEPHS1
SMG5 ZNF207 RAB3IP PLEC ZNF853 SCLY ESS2 CIPC CNN3 SLC35H1 TTL CAMSAP2 OTOR FAM221B INAFM2 TRUB2 KLRG2 DESI1 ZBED11 VAMP4 RGS9BP RNF26 FOXD3 IRAK1 FBXL17
NPHP1 CDK13 POLR3B NBPF1 GCHFR ENKD1 TMEM218 SMS FOXK2 SLC25A29 PLPP3 SDHAF2 GALNT12 DPYSL4 UBE2O SVIL CCDC14 LRIG1 PSMB1 MCOLN1 FBXO45 CFAP184 CFAP53 ZCCHC14 LEMD2
NOSIP OSBP CCSER1 GPR37 MARK2 COPS6 TRIP13 RAPGEF2 ZFP91-CNTF AMFR GNS FBXL7 HNRNPAB SMARCC1 WNT10B ZNF788P NCAM2 LDLRAD4 KARS1 ELP6 GLB1 TNIK ACY3 CTC1 TRIP10
SATB2 LIG1 ALPK1 DAGLA ERLIN2 LDOC1 PANK2 PITX2 BCLAF1 OGG1 PTPRF KRT80 MRPL33 CDH15 TXLNA DIO1 PROKR1 ANKRD24 WDR19 SPINDOC AP2A1 DCTN5 ZNF215 NOP16 NDUFB5
RPS23 MMP16 KLHL24 AMIGO2 TRMT10B MORN3 NUCB1 URB2 FBXO47 TRIM21 TCTA TPGS2 DOCK9 RMC1 NME6 RHOBTB2 EXOSC9 PCCB TSN PLEKHA3 RAD9B CD2BP2 YY1 ARMC1 SLC38A2
CAPSL LIPT1 DDX28 FAM110C MRPL52 CYB561D2 GSKIP MARCHF7 ATP5PO BAIAP2 ZNF438 SOWAHB SNIP1 UST PRKAB1 DHX58 INO80B AXL RPL34 SLC25A35 WARS2 ZNF584 ZNF512B SLC25A40 GTPBP4
RHOT1 NOLC1 BORCS8 SERGEF SRSF1 TMC6 IGBP1 OTULINL ARL11 TTPA TROAP SLFN12L HCST TMEM14A BRF1 CA12 CLCN5 PBXIP1 TMEM230 ISL2 MRPL57 GSTP1 OAZ1 MRFAP1L1 ARVCF
EEF1AKMT2 PAWR TM2D3 HNRNPA2B1 MEPCE CDK18 DSCAML1 INSIG1 PRSS27 DENND6A FBXL8 TSPOAP1 TIMM13 CBX7 SEC16B BRD3OS USO1 POLG JPH2 SNRPF MAP2K4 DEPDC1B FAM133B HIGD2B MCM8
CDK12 SEC22B SMC1A DNM1 HPDL KBTBD3 SPNS2 COX5B ANAPC15 COL16A1 USP15 COL22A1 TEX38 TMT1B TRAPPC2B NTMT1 ALS2 FCSK CISH CCDC30 CNOT9 BCORL1 ZNF277 PCDHGA3 TMA7
KCNE2 YTHDF3 NEUROD4 FAM3C WASF2 SF3B4 TUBGCP6 QKI DYNLT2B IKZF3 CA5B TTLL4 MGST3 NFYA ZNF585B PCDHB10 DELE1 GRAMD1B SGPP1 NFXL1 UROS IFT38 FOXP4 ATP5F1C JMJD6
PSMD5 KANK3 SCN9A ANKRD29 CRTAP LCORL KCNC3 TAOK1 PIGX RUFY2 TMED8 ZBTB40 GOLPH3 LPXN CYP4V2 MDH1 CELF6 TMEM60 SSH1 VLDLR DIAPH3 HECA BAG5 RPL13 MRPS21
NOB1 EIF2B5 RNF216 TBX3 BIN1 USP51 CPE GRIA4 CSMD3 MCFD2 TRAPPC12 ABHD17C ATG5 TRAPPC6A GTF3C4 GPBP1 NRGN PACSIN2 TEDC2 GLCCI1 ANKRA2 GARIN2 PPP1CC BAG3 ZBTB49
MBD2 HGH1 NDUFAF2 ASF1B KCNH5 ELOA NUB1 TLR5 PCNT CARD14 ALDH2 XKR7 BCAN GOLGB1 PIK3C2G CLDN25 RPLP2 AKAP5 MRPL38 TMC8 MORN2 ANO6 COXFA4 NCK2 MFSD6L
TRIM28 ZC3H18 NDUFAF1 ZBTB4 EMD C21orf58 ALMS1 KCNJ5 PLEKHA1 C8orf58 RORC RFT1 COPB2 DMXL2 EXOSC10 SH2D7 PARD3B RINT1 DCP1B KCND1 GTF3A LRRTM3 LRRC41 P2RX6 ARRB2
EAF2 ITGA9 ZCCHC7 SLIRP RELB ZNF473 POP5 ATXN7L1 TANGO2 CAVIN1 PSMD8 POLR2B SRSF7 GOLGA2 UFD1 NTS FANCM MAGI3 MSRB1 CBR3 NCOA4 OVOL2 PRDM10 EMC8 CCDC167
PRP4K CREB3 TRAF6 IGFBP5 PER3 RNASEL PSD4 ZMYND11 TRPV3 ZNF552 CWF19L2 PRRC2B TXLNB SLC66A1 SUV39H2 NUP43 GOLGA4 EDRF1 KMT2B ALDH16A1 LGR6 PRKDC KLHL17 OCEL1 DPH1
RTL10 SLC4A1 IDH3G SBNO1 RNF167 ZNF180 UBAP2 GXYLT2 CTDSPL ZC3H8 NHLRC1 SPOUT1 PPFIA4 CEBPA NUFIP1 IGKV6D-41 H2BC21 SNX17 SUN2 C16orf86 PRELID2 SOWAHC SRXN1 NOP56 USP33
SKP2 JUP EEF2K RNF215 NEDD4 APIP DDX19B LDLRAD3 SLC2A8 PRUNE2 GDF11 RER1 FXYD7 ANGEL2 FYTTD1 SMARCA1 TOM1L2 EML2 RABGGTB TOP2B SOAT1 POLA2 USP31 SFN SEMA7A
ALG1 UVRAG NUTF2 SEMA4G SF1 GMPS RPL14 ARHGAP31 CHPF PPARGC1B ZNF547 VPS36 TCP1 NINL C1orf50 CLK1 CNTNAP1 PRR11 DCP1A ZDHHC20 ZNF610 ACBD5 LSM5 FNDC3B B4GALT3
USP43 FBXO16 CNOT12 INTS6L EPB41L4B VRK3 FAM222B CKMT2 JOSD1 STARD9 SRC UQCC6 TMEM74B PSCA BOD1L1 LMNTD1 RBM26 ZNF556 TIGD6 WDR11 CPSF1 CLHC1 UXT TXN RAN
TRAF7 DENR CYBC1 PRLR AS3MT GTF3C6 ELK4 BCL7B SDC4 GPC6 PDLIM3 HPF1 LGR5 TARBP1 PSMC2 H1-4 GINS1 CTNNA3 BECN1 USP37 COQ4 TRMT13 UBR4 ABHD17B PRKAA2
YTHDC2 DRGX SRGAP1 NEURL2 NECTIN4 POU3F1 TMEM82 ANKRD62 RICTOR PLCD4 EEF1E1 LATS1 MCUR1 LIMS1 PTEN PRKAR1A SAMD11 CPA3 ARPC4 RTN3 TEP1 ATG4B C1orf53 GLDC LZTS3
WAPL ZWINT PYGL PEDS1-UBE2V1 POLR3GL KDM5B RBBP5 IQCB1 SLTM SLC25A1 SLC71A1 SLC6A4 NCR3LG1 NPAS1 HMBS NIPAL1 HMGCS1 LRRC31 NIP7 SS18L1 ANKRD35 ANXA6 SCP2 TLCD5 GLA
TRAV3 ELAC2 TANGO6 HELZ OR10S1 SHKBP1 SMARCA5 COG4 RAB28 MYL6 GFRA2 NEBL EGR4 NR2C1 FOXH1 IZUMO4 PCYT2 TRPC4AP WDR76 MED14 TCHP FANCE NLRC5 GALNT4 CLDN8
TLE3 HNRNPD PLEK2 TAPBPL MPDZ IDI1 PCSK4 BRICD5 ZNF879 ZNF84 PEX3 RAD52 NUP42 VRTN PHC1 UBAP1 ARHGAP22 SNRNP40 ATG14 ZNF792 KCNJ3 COA5 CEP44 GRIK2 NPDC1
MAP3K8 SGCE CRLS1 ZNF775 PIGC PAAF1 DDX47 TMPO CCDC163 PTPRG NDST2 C2orf69 SLC6A11 MED11 SF3B5 FUCA2 AP1S1 CCDC85A FKBP3 MYG1 RAMAC SOCS4 HCCS CIB1 DPH3
ZNF398 GMPR SOCS1 FUNDC1 DONSON KLF16 RABAC1 RSPH4A LGMN MORN5 SLAIN2 RRP8 RIC1 MRPL13 TP53INP2 BIVM-ERCC5 TXNRD2 ATP6V1E1 ZNF77 BBS9 TSPAN7 LCA5 SPRYD4 MTCH1 IRX5
TEX47 DTL PCDH1 ZNF335 ATAD2 MISFA WWOX CA2 RLIM TRIB1 TACC3 BSND IRF2BP1 COA4 S100A1 MAPK1 ARHGAP10 GAMT PRKCA XYLT2 NIT2 TGFB2 CREBL2 CENPQ CD6
RFX1 MSRA GPRC5A MRPS23 RNF113A LRRC4C LAMC2 CNP UBE2J2 CXorf38 CAPN11 USP14 GDE1 CUL5 FOXA3 FAM227A HNRNPA3 TMEM184C TMF1 ARL14EP SKIC3 PUM1 TBC1D2 LAMTOR3 PFN3
B3GNT4 KAT6B NSMCE4A NUDT3 ZNF471 ESAM DSTN PRDX5 RNF7 HROB MST1R TRIM9 DTX3 ZNF35 PCDHB11 DNAL4 OTULIN ZNF416 SRSF2 ZNF354A DBR1 RNF207 SLC25A44 CAMTA1 C9orf40
TTC32 AQP11 SLCO4A1 COMMD8 DUSP5 CSNK1A1 PCDHA2 CSAD RAPH1 ITPRID2 FAM149B1 DPF3 KCNJ1 TRPC6 MAEA NUCKS1 TBC1D10C DIAPH2 TKFC ZNF41 WDR77 ZFTA ATP6V1D BMI1 SSTR5
TRIM44 MINPP1 AGK RNF8 TUBE1 SPTY2D1 EFHB PCDHGA6 TIMELESS ADAM22 PLEKHA6 ZNF525 ZNF716 TOMM40L TBC1D24 AJAP1 ASCL2 CDIP1 CDCA8 SH3BGR PCDHGB1 EPSTI1 ZCCHC4 METTL22 MAP2K1
BRCA2 TMC5 UBE2K SLFN11 TEPSIN GABARAPL2 AACS B3GALNT2 SMC4 ATP6AP1L NANS ACYP1 ICMT TEX52 NFKBIZ LRRC27 MBD4 INPP5F TLCD1 CNPY3 SIDT2 SYF2 SLC38A7 ZBTB20 CHRD
MAST1 GOLGA3 UQCC4 XXYLT1 STK32B RC3H2 RUSC2 ZNF600 COX10 ZNF548 TSHR OGFRL1 MYO5B GADD45G SERINC5 UQCR11 SPRYD7 TMEM38A CES2 NARF DVL2 MBD5 ATP11A AXDND1 C14orf119
SLC44A1 OAZ2 DHX38 EPCAM SERPINB5 PAFAH2 ZC3H12D MT1F TASOR SLC75A1 HCFC2 NAA16 SYT11 PIK3C2A FASTKD3 PRELID3B ODAD1 MLF1 SRPRA BRAT1 WDFY4 TSPAN10 ZNF496 EP400 AGO4
IL4I1 SPACA6 PPP4C TOMM7 PLCB4 KHDC1 ZNRD2 REEP3 FIMP1 EWSR1 CEACAM7 MIGA1 BTG2 PLGRKT ABCB6 RMDN1 PNPLA3 MEF2A IRAK1BP1 ERV3-1 DDX55 HS1BP3 OR6C75 DAPK3 ADRA1A
TMEM160 ZNF681 NR6A1 SENP3-EIF4A1 ARHGEF2 TAF5L TAF5 AREL1 PHYH COX17 AP2M1 ARHGAP1 SRGN COIL MCEE FAM50A DYNC1I1 TMEM25 ZNF846 PTOV1 ABRAXAS2 LRRC43 MBD6 TINCR ANKRD9
KNOP1 SLC25A28 CDH5 BOLA1 GNPNAT1 C1orf56 SYNJ2BP-COX16 STX11 CPPED1 TBCD ZHX3 NHP2 MTRF1 AIF1L FAM111B ZNF460 ARL2-SNX15 SPATA16 VPS26A SLC43A1 ATP10D ZNF428 NLRP14 MCU ATP6V1F
CHP1 LUZP2 CARMIL1 THUMPD1 ZBTB17 GLMP NOXO1 DCAF17 PLA2R1 GPR108 SELENOO MRPS16 STK32A TTC39A FAT4 CCDC18 GABRA5 MAK SMARCAD1 PCCA HILPDA DLX2 SCML2 TFAM IPO7
ARL4A MYL11 IBA57 MTSS2 EPB41L4A CYP24A1 YJU2 DBNDD2 GCNT3 RASGEF1B F2RL1 DPY19L4 RAB3B TAF12 ZNF549 KDM7A SFT2D2 GRHL2 MCF2L2 GAL3ST1 BRAF NARS1 POLN PPP3CC ASF1A
PDE1B MBTPS1 CHPF2 DLD TMEM185B KMT2C PUSL1 RALBP1 BRIP1 DNAJB2 POLE3 HOMER2 RNF220 EHMT1 HBA1 CFAP65 SPRING CAMSAP3 TDRD12 C11orf98 INSM2 SMU1 TRIM66 OBI1 AKAP8
ATP5F1E DNAJB9 THAP5 ASPHD1 SMC5 SMIM31 CRAT ZNF432 CDR2L RNF13 EZH1 VAC14 ZNF780A SMYD2 WDR47 NOL10 ZNF787 ZNF835 COQ3 KCTD8 ZFAND1 STAU1 EHD3 CCDC40 PCDHB2
CENPC SIX4 CLEC16A PRPF40B RECQL4 DNAI7 RPS10 STK38L GCA CALCOCO1 SCYL1 CHST13 CA11 MTCL1 GALR2 SHPK ARNT CC2D2B FBXO7 TARBP2 RPS24 MORN1 KAT5 FLT4 CUX1
HYOU1 MAFB ESYT1 MED13 CDKL3 DDX46 REEP4 SLC25A51 ZNF790 WNT2B ZNF529 HEATR5B EML4 PROSER1 ADAMTS10 DRC5 TBC1D10B RNF152 UBLCP1 PPFIBP2 MCPH1 HIBADH ZSCAN29 RNF185 ZNF850
MORF4L1 CANX BRD10 PRICKLE2 NFKBIB PSKH2 DHX36 AFF4 FKBP2 GRHL3 HNRNPUL1 ACTN1 GATB ZNF81 ERP44 METAP1 STK16 AK5 IFIT1 CADM1 ELP4 RRP9 EFHD1 OVCA2 SNX25
ZNF445 LRRIQ1 PAPSS1 TBL1X INPPL1 MSANTD3 GET3 H2BC5 KIAA1328 CCR5 ITGB1BP1 SLC31A1 ALDH1L2 HOOK3 SCN3A INO80B-WBP1 CKLF GGN TTC3 HACL2 TM7SF2 PAG1 SAXO1 RFX5 STRN
MMP17 MBIP NUP85 MED1 PET117 ZNF888 SPG7 NOL11 DAND5 CEP126 TBX2 LETMD1 ZNF808 KLHDC8B C9orf85 CEBPZOS STX12 CARF SLC25A3 FIBCD1 WDR55 CHML MPHOSPH8 TBC1D7 SYN1
SLC25A10 COQ7 PIAS4 ARMH4 TMEM101 TANC1 CCDC25 CSRNP3 PI4K2A WDR4 PRRG2 GPR157 CATSPERG PYY TPH2 ERICH6 N4BP3 SBF2 ZNF674 ZNF142 VASH1 UFSP2 MRPL49 ALDH7A1 CA9
SYT1 PSMA2 TRAV1-2 CMC1 NEK11 SPTSSA NAA35 TPM2 SWT1 ABTB3 GUK1 NDUFB6 PGLYRP3 CLYBL GAB1 ARG2 MAP4 RALGAPA2 MKRN2OS MPST MEX3B CDH10 TMEM253 BTBD8 UTRN
GNA11 NGLY1 DPP9 HIGD1A DENND2C TSNARE1 TCP11L1 ARB2A SERPINA3 CUEDC2 SLC35F4 ZKSCAN5 E2F7 IFNGR2 OST4 KCTD17 STK3 TFAP2E ARMC10 AGAP2 PSMC5 ZNF644 CAPZA1 BUD31 SPMAP2
ZNF575 AP5M1 CCM2 KIAA1143 PIK3R4 CTCF PSEN1 PTCD3 IFI35 ZSCAN32 CD72 MEGF10 DUSP16 PGBD5 GPR52 FAM86C1P SPATA4 BAK1 HOXB5 CHMP4C FAM228B BLVRB KLHL10 ELF2 CHD1
ANKRD52 PRKCI SACK1E AGTRAP HSPBAP1 ELOVL2 PAQR5 GOLT1A NALF1 YEATS2 SPEF2 TRAF1 KCNH8 DNAJC24 VPS9D1 SUPT5H PLP2 EFNA1 GYS2 ATXN7L3B FKBP15 HIC1 ANP32E PHF21A ACO1
BAP18 SMIM13 NR1D1 RILPL1 MC5R PRKCSH CNOT2 EGFR RBM15B ACSL3 RIPK2 CDKN2A NCLN RBL2 TRPM4 MOCOS NIPAL2 RAB2A LURAP1 ESCO1 BAZ1B NPHP3 SAMD4B OSGIN1 ESF1
ZNF99 ZWILCH ACTN3 PRRG4 EFNA4 WBP11 SYAP1 VCPIP1 ZNF12 NCBP1 RBM34 FOXN3 EPS15 CTR9 WWP1 C12orf60 JMJD7 ZCRB1 NUP88 PSAPL1 CHST8 ZFP82 ZMYM3 ADORA1 PRKAA1
TRAPPC14 UCHL5 GTF2E1 TNFRSF18 AMDHD2 NFRKB AMACR RNF224 PCM1 POC5 SHOC2 ZNF860 STAT4 NCBP3 CAPRIN1 COG7 PIK3R1 TECPR2 GRWD1 TYW3 C15orf61 ERLN LIN37 RDH14 CD209
CAB39 CHRNB2 GSPT1 NIPAL4 CHP2 CFAP97D1 SPIRE1 EID2 LDLRAP1 SLC17A6 R3HCC1L RBM27 GATC PCDHB9 COL8A1 PTGES3 DDX49 GINM1 ENPP1 ZNRF2 H1-10 SMKR1 SUMO2 EMC9 PLAAT1
CDKN3 CEP55 FN1 RARG CYB561A3 KANTR MFF NBPF3 ATP5IF1 FAM162A ERCC6L BCL2L1 NOL9 C1GALT1C1 ERCC8 CDKN2AIP ORC3 SRGAP3 ZCWPW1 TMEM259 CHCHD5 FNBP1L NDUFAF4 DCAF1 ZNF354B
CFAP45 ZNF92 KLHL7 MAP4K5 SULT2B1 AGPAT5 GATA5 CITED2 RBM23 FGF19 SIPA1L1 SNX4 PGAP2 STRN3 PUF60 RSPRY1 SORBS1 MED8 TNFRSF10A SPTSSB RASAL2 ADAM10 AKAP7 GRIN2C CX3CR1
TLN1 HDGFL2 PDE6D EIF4A3 IPO8 GPR132 HUNK STKLD1 RPS21 ZFHX4 EIF5A SCLT1 CAT ACOT13 FBXO43 CCDC124 NME3 KLHL25 RAD23A ZNF624 ANO9 PRPS2 SLC14A2 ECI2 CDH1
RAB40C ASCC2 KDELR2 FAAP24 CCDC82 ALK PRR15L C9 YDJC PFN4 HLF HAT1 SACK1A ZNF791 ADCK2 FAM91A1 UGGT2 PDIA5 MTX2 UCK1 ACER3 RPS15 DNAJC25-GNG10 APOE UBA52
